positive regulation of DNA binding (GO:0043388)
Drosophila melanogaster, FlyEnrichr library GO Biological Process GeneRIF

Set type: genes linked to the term through PubMed papers that mention both

Genes (22):
- aPKC (atypical protein kinase C)
- BEAF-32 (Boundary element-associated factor of 32kD)
- bnl (branchless)
- brk (brinker)
- ci (cubitus interruptus)
- Debcl (Death executioner Bcl-2)
- dl (dorsal)
- DZIP1 (DZIP1)
- EcR (Ecdysone receptor)
- ey (eyeless)
- hh (hedgehog)
- Mad (Mothers against dpp)
- mirr (mirror)
- Nf-YB (Nuclear factor Y-box B)
- Pax (Paxillin)
- rdx (roadkill)
- shi (shibire)
- smo (smoothened)
- TBPH (TAR DNA-binding protein-43 homolog)
- ttk (tramtrack)
- zen (zerknullt)
- zld (zelda)
